Gene set: Rough endoplasmic reticulum membrane
Species: Homo sapiens
Database: Enrichr library Jensen COMPARTMENTS
Set type: proteins located in a subcellular compartment
Resource: http://compartments.jensenlab.org/

Genes (15):
- SRPRA (SRP receptor subunit alpha)
- DNAJC3 (DnaJ heat shock protein family (Hsp40) member C3)
- ASPNAT (aspartate N-acetyltransferase)
- ARL6IP1 (ARL6 interacting reticulophagy regulator 1)
- SRP9 (signal recognition particle 9)
- RP9 (RP9 pre-mRNA splicing factor)
- SUCO (SUN domain containing ossification factor)
- PLOD2 (procollagen-lysine,2-oxoglutarate 5-dioxygenase 2)
- PLOD3 (procollagen-lysine,2-oxoglutarate 5-dioxygenase 3)
- ZC3H12A (zinc finger CCCH-type containing 12A)
- GNRH1 (gonadotropin releasing hormone 1)
- SEC61B (SEC61 translocon subunit beta)
- SRPRB (SRP receptor subunit beta)
- PI4KB (phosphatidylinositol 4-kinase beta)
- SSR4 (signal sequence receptor subunit 4)
